Transcription factor: MITF (melanocyte inducing transcription factor)
Species: Homo sapiens
Database: ChEA3 tissue library, retina
Content: genes co-expressed with the factor in samples of this tissue

Co-expressed genes (300):
DUSP4, VGLL4, H6PD, MAN2A1, DAAM2, MYRF, SLC2A12, STIM1, EPB41L4B, PLD5, PRDM16, ENPP2, NHERF1, NANOS1, PPFIBP2, SLC13A3, SDC2, TMEM98, S1PR5, LHFPL6, MFRP, SOSTDC1, TEX2, SERPINE3, ST3GAL4,
DENND1C, HACD1, DHRS3, DVL3, LRRC1, ABCA2, COL8A2, BMP7, SLC45A2, SERPINF1, CLDN19, SERPINF2, FLRT3, SOX10, MOCS1, STIM2, PDPN, ABR, PTK2B, STRIP2, HSDL2, NPC2, TMEM164, GULP1, SPNS2,
CA9, ABHD4, TNFRSF14, CTNNAL1, CDK18, GSX2, TMEM109, SLC2A1, SLC4A4, ERMN, SCARB1, C8orf88, STK24, SLC7A8, TPD52L1, DIPK1A, PLTP, BEST1, ARHGEF3, TMEM255A, TMEM235, TPRN, LIPE, ZBED3, TSKU,
CYP27A1, IL17RE, BMF, TYR, TRPC4, ALDH9A1, NOG, GPR143, FEZ2, COLEC12, TYRP1, BTC, PRMT6, HIBADH, PI4K2A, GCA, RAB38, MFAP3L, REEP5, FAM13A, PRSS33, ITPKB, CDH19, RAB27A, TMEM151A,
FOLR1, TMEM139, SYT17, TMEM35B, RFTN1, BACE2, KCNQ4, AKT2, NPFFR1, CDH3, SPNS3, PMEL, CSF1R, C1R, GRAMD4, LCN12, SLC4A2, PITPNA, SFRP5, TTLL4, KLHL21, SELENBP1, TMEM125, SHISA5, RASGEF1A,
CLCN2, RBM47, ACOX2, CPVL, SGK1, AC005682.6, CRISPLD1, TRIM47, ACY1, LPCAT3, CD276, CBX3P7, TMEM64, CYB5R2, CSTB, SLC19A1, TMEM86A, ADSS1, RNF13, TXNDC11, FAM174B, GJA1, PLXNB3, PRR5, PLEKHG6,
PSKH1, CARNS1, TMEM179B, GRAMD2B, OR51E2, HAND2, PYGM, KLHDC8B, CRB3, ADTRP, KLK11, SLC35G1, NFIX, TMEM51, SLC30A10, IL17RD, VPS18, LGALS3BP, LAMP2, LINC03040, TFEB, ANGPTL2, PLBD1, ZNF511-PRAP1, SPG21,
LRRN2, NCCRP1, ITGB4, KATNA1, SNTB1, ALDH3B1, PGR, C14orf180, SLC39A12, ARHGAP1, GSTA1, PDGFD, ASAP3, GSTK1, ABHD14B, PRKCQ, RHOBTB2, RPRM, AGA, DHCR7, BCO1, SLC5A6, CLIC6, ADAMTSL4, NUDT7,
UNC13D, FZD4, FCGRT, NAGLU, RENBP, ATP6V0E1, ERF, HEXA, SEMA3B, CD79B, TSPAN10, ABCB9, BAIAP2, LIPG, SNAP23, RTKN, TBC1D2B, SLC24A5, PPP2R5A, TGDS, ASB12, PLCD1, DHRSX, SEMA4A, SLC25A30,
PAK4, SSH3, AC007325.2, ATP5PBP5, CLIC3, FGFRL1, LAMA2, CDHR5, HPN, LNX2, CDO1, SYTL3, HORMAD2, GNA14, PLAAT3, PLXND1, SLC46A1, ZMYND15, SLC16A14, MGST2, BTN2A2, TSPAN15, EEIG1, CLTRN, PIP5K1C,
TBC1D14, TPP1, TNFAIP8, NT5DC1, KLHDC7A, AQP1, TMEM205, FGFR2, HSD17B2, GMPR, NLRX1, LRRC20, ATRAID, GNS, PPP1R13B, TRPV4, PBX3, CD79A, SLC44A3, PTGDS, ALDH1A3, TOM1, ATP13A1, DMRTA1, ENTPD8,
CRYL1, SIRT2, HNF4A, PAK6, CST3, HACL2, RCCD1, CPZ, OCA2, SLC6A13, SLC26A7, RNF103, IDH2, RP11-3K24.1, IFTAP, PPARGC1A, CDKN1C, GLMP, NSFL1C, HRH2, SCAMP2, SLC29A4, INPP5K, BAIAP2L2, PLCE1
